Organism: Mus musculus
Source: miEAA, GO Annotations indirect mature

microRNAs (2):
- mmu-miR-1952
- mmu-miR-677-5p

microRNA set: pyrimidine nucleotide import into mitochondrion (GO:1990519)
